# hedgehog family protein binding

Organism: Homo sapiens
Source: miEAA, miRPathDB GO Molecular function mature

microRNAs (3):
- hsa-miR-4768-5p
- hsa-miR-6809-3p
- hsa-miR-6833-3p
